CDK5RAP2 (Homo sapiens): relations recorded in curated interaction databases

CDK5RAP2 interacts with ABCA2 (IntAct/BioGRID/HPRD) [PMID 12421765]; ACBD5 (BioGRID) [PMID 34079125]; ACTC1 (BioGRID) [PMID 29162697]; ACTN4 (IntAct) [PMID 35709258]; ACTR1A (IntAct) [PMID 35709258]; AGPS (BioGRID) [PMID 34079125]; AHNAK (BioGRID) [PMID 29162697]; AKAP9 (IntAct/DIP/BioGRID) [PMID 20466722, 26297806, 29162697, 34079125, 35709258]; ALMS1 (IntAct/BioGRID) [PMID 34079125, 35709258]; ANAPC2 (BioGRID) [PMID 34079125]; ANKEF1 (IntAct) [PMID 35709258]; ARF6 (BioGRID) [PMID 35844135]; ARHGEF7 (IntAct) [PMID 35709258]; ATG16L1 (BioGRID) [PMID 37689310]; ATRX (IntAct) [PMID 35709258]; AURKB (BioGRID) [PMID 31586073]; AZGP1 (IntAct) [PMID 35709258]; BASP1 (IntAct) [PMID 35709258]; BIRC6 (BioGRID) [PMID 29162697, 34079125]; BMI1 (IntAct) [PMID 34316702]; BORCS6 (BioGRID) [PMID 26186194, 33961781, 34079125]; BTRC (DIP) [PMID 25503564]; BUB1 (BioGRID) [PMID 34079125]; C1orf87 (IntAct/BioGRID) [PMID 28514442, 33961781]; C6orf141 (IntAct/BioGRID) [PMID 28514442].
CDK5RAP2 interacts with CALM1 (BioGRID) [PMID 35271311]; CALM2 (IntAct/BioGRID) [PMID 35271311, 35709258]; CALM3 (BioGRID) [PMID 35271311]; CAPZA2 (BioGRID) [PMID 29162697]; CARD9 (IntAct/BioGRID) [PMID 26186194, 28514442, 33961781]; CCDC13 (IntAct) [PMID 24816561]; CCDC14 (BioGRID) [PMID 34079125]; CCDC18 (BioGRID) [PMID 34079125]; CCHCR1 (IntAct/DIP) [PMID 26297806]; CCND1 (BioGRID) [PMID 21654808]; CCP110 (BioGRID) [PMID 34079125]; CDK5 (BioGRID/HPRD) [PMID 10721722, 10915792]; CDK5R1 (BioGRID/HPRD) [PMID 10915792, 11882646]; CDK5RAP3 (HPRD) [PMID 10721722]; CENPF (IntAct) [PMID 35709258]; CEP112 (BioGRID) [PMID 34079125]; CEP120 (IntAct) [PMID 35709258]; CEP128 (IntAct) [PMID 35709258]; CEP131 (DIP/BioGRID) [PMID 26297806, 34079125]; CEP135 (IntAct/BioGRID) [PMID 34079125, 35709258]; CEP152 (IntAct/DIP/BioGRID) [PMID 24613305, 26297806, 34079125]; CEP164 (IntAct) [PMID 35709258]; CEP170 (IntAct/DIP) [PMID 26297806, 35709258]; CEP192 (BioGRID) [PMID 24613305, 34079125]; CEP250 (IntAct/DIP) [PMID 26297806, 35709258].
CDK5RAP2 interacts with CEP290 (IntAct) [PMID 35709258]; CEP350 (IntAct/BioGRID) [PMID 34079125, 35709258]; CEP43 (IntAct/BioGRID) [PMID 26496610, 35709258]; CEP57 (IntAct/BioGRID) [PMID 33961781, 35709258]; CEP63 (IntAct/DIP) [PMID 26297806, 35709258]; CEP68 (IntAct/DIP/BioGRID) [PMID 25503564, 35709258]; CEP70 (IntAct) [PMID 35709258]; CEP72 (IntAct/DIP) [PMID 26297806]; CETN2 (IntAct) [PMID 35709258]; CETN3 (IntAct) [PMID 35709258]; CFAP184 (BioGRID) [PMID 33961781]; CHMP4B (IntAct/BioGRID) [PMID 26496610, 35709258]; CIT (BioGRID) [PMID 31586073]; CLIP4 (IntAct/BioGRID) [PMID 23414517]; CLTC (BioGRID) [PMID 29162697]; CORO1B (BioGRID) [PMID 29162697]; CORO1C (IntAct) [PMID 35709258]; CPSF6 (IntAct) [PMID 35709258]; CPVL (IntAct) [PMID 35709258]; CRMP1 (IntAct/BioGRID/HPRD) [PMID 16169070]; CROCC (IntAct/DIP) [PMID 26297806, 35709258]; CSTPP1 (BioGRID) [PMID 34079125]; CTAG2 (BioGRID) [PMID 33961781]; CUL1 (DIP) [PMID 25503564]; DBT (IntAct) [PMID 35709258].
CDK5RAP2 interacts with DCAF7 (IntAct) [PMID 35709258]; DCD (IntAct) [PMID 35709258]; DCLK1 (IntAct) [PMID 35709258]; DCTN1 (IntAct) [PMID 35709258]; DCTN2 (BioGRID) [PMID 34079125]; DCX (IntAct) [PMID 35709258]; DDX5 (BioGRID) [PMID 29162697]; DHFR2 (BioGRID) [PMID 34079125]; DNAJA1 (BioGRID) [PMID 29162697]; DNAJB13 (BioGRID) [PMID 33957083]; DNAJB5 (BioGRID) [PMID 33957083]; DNAJB8 (BioGRID) [PMID 33957083]; DNAJC7 (BioGRID) [PMID 33957083]; DST (IntAct) [PMID 26496610]; DTNBP1 (BioGRID) [PMID 26186194]; DUSP16 (BioGRID) [PMID 33961781]; DYNC1H1 (IntAct) [PMID 35709258]; DYNLL1 (IntAct/BioGRID) [PMID 26496610, 33961781, 35271311, 35709258]; DYNLL2 (IntAct/BioGRID) [PMID 33961781, 35271311, 35709258]; EEF1G (IntAct/BioGRID/HPRD) [PMID 16169070]; EEF2 (IntAct) [PMID 35709258]; EGLN3 (BioGRID) [PMID 26972000]; EIF2B1 (IntAct) [PMID 35709258]; EIF2B2 (IntAct) [PMID 35709258]; EIF2B3 (IntAct) [PMID 35709258].
CDK5RAP2 interacts with EIF2B4 (IntAct) [PMID 35709258]; EIF2B5 (IntAct) [PMID 35709258]; ELAVL4 (IntAct) [PMID 35709258]; EML3 (IntAct) [PMID 35709258]; ERG28 (IntAct/BioGRID/HPRD) [PMID 16169070]; EXOC1 (IntAct) [PMID 31413325]; FAM171A1 (IntAct) [PMID 35709258]; FAM81B (IntAct/BioGRID) [PMID 28514442, 33961781]; FAM9C (BioGRID) [PMID 33961781]; FBXO25 (BioGRID) [PMID 21988832]; FBXW11 (DIP) [PMID 25503564]; FGL2 (IntAct/BioGRID) [PMID 26186194, 28514442, 33961781]; FLNB (BioGRID) [PMID 29162697]; GIT1 (IntAct) [PMID 35709258]; GIT2 (IntAct) [PMID 35709258]; GLS (IntAct) [PMID 35709258]; H2AC12 (BioGRID) [PMID 29162697]; H2BC12 (BioGRID) [PMID 29162697]; H4C1 (BioGRID) [PMID 29162697]; H4C11 (BioGRID) [PMID 29162697]; H4C12 (BioGRID) [PMID 29162697]; H4C13 (BioGRID) [PMID 29162697]; H4C14 (BioGRID) [PMID 29162697]; H4C15 (BioGRID) [PMID 29162697]; H4C16 (BioGRID) [PMID 29162697].
CDK5RAP2 interacts with H4C2 (BioGRID) [PMID 29162697]; H4C3 (BioGRID) [PMID 29162697]; H4C4 (BioGRID) [PMID 29162697]; H4C5 (BioGRID) [PMID 29162697]; H4C6 (BioGRID) [PMID 29162697]; H4C8 (BioGRID) [PMID 29162697]; H4C9 (BioGRID) [PMID 29162697]; HAP1 (IntAct/BioGRID/HPRD) [PMID 16169070]; HAX1 (BioGRID) [PMID 32877691]; HDAC1 (IntAct/BioGRID) [PMID 26949739]; HMGCR (IntAct) [PMID 35709258]; HNRNPM (IntAct) [PMID 35709258]; HNRNPU (IntAct) [PMID 35709258]; HSP90B1 (IntAct) [PMID 35709258]; HSPA9 (IntAct) [PMID 35709258]; HSPD1 (IntAct) [PMID 35709258]; IGF2BP1 (IntAct) [PMID 35709258]; IKBIP (IntAct/BioGRID) [PMID 28514442]; INA (IntAct) [PMID 35709258]; INSYN1 (BioGRID) [PMID 33961781]; KAT5 (IntAct/BioGRID/HPRD) [PMID 16169070]; KATNAL2 (IntAct) [PMID 26929214]; KIAA0753 (DIP) [PMID 26297806]; KIF14 (BioGRID) [PMID 31586073]; KIF20A (IntAct/BioGRID) [PMID 31586073, 35709258].
CDK5RAP2 interacts with KIF23 (DIP) [PMID 26297806]; KNSTRN (BioGRID) [PMID 33961781]; KRT19 (BioGRID) [PMID 34079125]; KRT37 (BioGRID) [PMID 33961781]; KRT38 (BioGRID) [PMID 33961781]; KRT40 (BioGRID) [PMID 33961781]; KRT8 (BioGRID) [PMID 34079125]; LATS1 (BioGRID) [PMID 34079125]; LGALS3BP (BioGRID) [PMID 29162697]; LINC01587 (BioGRID) [PMID 28514442, 33961781]; LMNA (BioGRID) [PMID 29162697]; LPXN (IntAct/BioGRID) [PMID 28514442, 33961781]; LRRC49 (BioGRID) [PMID 34079125]; LRRC61 (BioGRID) [PMID 33957083]; LRRK1 (IntAct/DIP/BioGRID) [PMID 26192437]; LUC7L2 (IntAct/BioGRID/HPRD) [PMID 16169070]; LURAP1 (BioGRID) [PMID 33961781]; LZTS2 (IntAct) [PMID 35709258]; LZTS3 (IntAct) [PMID 35709258]; MAGED2 (BioGRID) [PMID 34079125]; MAGEH1 (IntAct/BioGRID/HPRD) [PMID 16169070]; MAPRE1 (IntAct/BioGRID) [PMID 21988832, 26496610, 29162697, 34079125, 35271311, 35709258]; MAPRE3 (IntAct/BioGRID) [PMID 34079125, 35709258]; MDM1 (IntAct) [PMID 35709258]; MIF (BioGRID) [PMID 35271311].
CDK5RAP2 interacts with MLF1 (IntAct/BioGRID) [PMID 26186194, 28514442, 33961781]; MTCL3 (IntAct) [PMID 35709258]; MYC (IntAct) [PMID 21150319]; MYH10 (IntAct) [PMID 35709258]; MYH9 (IntAct) [PMID 35709258]; MYL6 (IntAct) [PMID 35709258]; MYL6B (IntAct) [PMID 35709258]; MYO1B (IntAct) [PMID 35709258]; MYO5A (IntAct) [PMID 35709258]; MZT2A (BioGRID) [PMID 21135143]; MZT2B (BioGRID) [PMID 21135143]; NCKAP5L (BioGRID) [PMID 34079125]; NCOR1 (IntAct) [PMID 35709258]; NDC80 (BioGRID) [PMID 34079125]; NEDD1 (BioGRID) [PMID 34079125]; NEFL (IntAct/HPRD) [PMID 16169070]; NES (IntAct) [PMID 35709258]; NIN (IntAct) [PMID 35709258]; NME7 (BioGRID) [PMID 21135143]; NOBOX (BioGRID) [PMID 33961781]; NR3C1 (BioGRID) [PMID 31182584]; ODF2 (IntAct) [PMID 35709258]; OFD1 (BioGRID) [PMID 34079125]; OGA (IntAct) [PMID 35709258]; PABPC1 (BioGRID) [PMID 29162697].
CDK5RAP2 interacts with PABPC4 (BioGRID) [PMID 29162697]; PARP1 (BioGRID) [PMID 29162697]; PCBD1 (BioGRID) [PMID 21988832]; PCM1 (IntAct/DIP/BioGRID) [PMID 26297806, 34079125, 35709258]; PCNT (IntAct/DIP/BioGRID) [PMID 20466722, 25503564, 26297806, 26496610, 34079125, 35709258]; PDE4DIP (IntAct/BioGRID) [PMID 28514442, 29162697, 33961781, 35709258]; PDHA1 (IntAct) [PMID 35709258]; PDHB (IntAct) [PMID 35709258]; PDHX (IntAct) [PMID 35709258]; PGAM5 (IntAct) [PMID 35709258]; PGK1 (IntAct) [PMID 35709258]; PHLDB1 (IntAct) [PMID 35709258]; PIBF1 (BioGRID) [PMID 34079125]; PIP (IntAct) [PMID 35709258]; PIPSL (BioGRID) [PMID 33961781]; PKP3 (BioGRID) [PMID 29162697]; PLK4 (BioGRID) [PMID 24613305]; POLR2C (BioGRID) [PMID 34079125]; PPP1CB (IntAct) [PMID 35709258]; PRC1 (BioGRID) [PMID 31586073]; PRDX2 (IntAct) [PMID 35709258]; PRELID2 (BioGRID) [PMID 33961781]; PRKACA (IntAct/BioGRID) [PMID 23455922, 29162697, 32707033, 35271311, 35709258]; PRKACB (IntAct/BioGRID) [PMID 23455922, 28514442, 33961781, 35709258, 36736316]; PRKAR2A (IntAct/BioGRID) [PMID 29162697, 34079125, 35709258].
CDK5RAP2 interacts with PRKAR2B (IntAct/BioGRID) [PMID 26186194, 26496610, 28514442, 33961781, 35709258]; PRKCA (BioGRID) [PMID 36736316]; PRKD1 (IntAct) [PMID 35709258]; PRKDC (BioGRID) [PMID 29162697]; PRMT5 (IntAct) [PMID 35709258]; PRNP (BioGRID) [PMID 36543142]; PRPS1 (IntAct/BioGRID) [PMID 26186194, 28514442, 33961781]; PRPS2 (BioGRID) [PMID 33961781]; PTN (IntAct/BioGRID/HPRD) [PMID 16169070]; PXN (BioGRID) [PMID 34079125]; RAB10 (IntAct) [PMID 35709258]; RAB5C (BioGRID) [PMID 29162697]; RAD50 (IntAct) [PMID 35709258]; RALBP1 (IntAct/BioGRID) [PMID 28514442, 33961781]; RASAL2 (IntAct) [PMID 35709258]; RB1CC1 (IntAct) [PMID 35709258]; RBBP4 (BioGRID) [PMID 37689310]; RBBP8 (IntAct) [PMID 35709258]; RBM48 (IntAct/BioGRID/HPRD) [PMID 16169070]; RCN2 (IntAct) [PMID 35709258]; RELA (IntAct) [PMID 35709258]; REPS2 (HPRD) [PMID 15184881]; RET (BioGRID) [PMID 34079125]; RIGI (BioGRID) [PMID 32513696]; RPGRIP1L (IntAct/BioGRID) [PMID 26638075, 34079125].
CDK5RAP2 interacts with RPL27A (IntAct) [PMID 35709258]; RPL7 (IntAct) [PMID 35709258]; RPLP2 (IntAct) [PMID 35709258]; RPS14 (IntAct) [PMID 35709258]; RPS16 (IntAct) [PMID 35709258]; RPS20 (IntAct) [PMID 35709258]; RPS3 (IntAct) [PMID 35709258]; RPS7 (IntAct) [PMID 35709258]; RYBP (IntAct) [PMID 34316702]; S100A6 (BioGRID) [PMID 33961781]; SASS6 (BioGRID) [PMID 34079125]; SCYL2 (IntAct) [PMID 35709258]; SENP2 (IntAct/BioGRID/HPRD) [PMID 16169070]; SEPTIN10 (BioGRID) [PMID 34079125]; SF3A3 (IntAct) [PMID 35709258]; SIPA1L2 (IntAct) [PMID 35709258]; SKP1 (DIP) [PMID 25503564]; SLMAP (IntAct) [PMID 35709258]; SOAT1 (IntAct) [PMID 35709258]; SOCS6 (BioGRID) [PMID 26186194]; SPAG5 (IntAct/DIP) [PMID 26297806]; SPECC1L (IntAct) [PMID 35709258]; SPTAN1 (IntAct) [PMID 35709258]; SPTBN1 (IntAct) [PMID 35709258]; SPTBN2 (IntAct) [PMID 35709258].
CDK5RAP2 interacts with SQSTM1 (BioGRID) [PMID 30581152]; SSH3 (IntAct/BioGRID) [PMID 27880917]; SSX2 (IntAct/BioGRID) [PMID 28514442]; SSX2B (IntAct/BioGRID) [PMID 28514442]; SSX2IP (BioGRID) [PMID 34079125]; STARD9 (IntAct/BioGRID/HPRD) [PMID 16169070]; STIL (BioGRID) [PMID 34079125]; STK36 (IntAct/BioGRID/HPRD) [PMID 12421765]; STXBP4 (BioGRID) [PMID 34079125]; SUZ12 (BioGRID) [PMID 24457600]; SYNE3 (BioGRID) [PMID 34079125]; TBC1D4 (IntAct/HPRD) [PMID 12421765, 14681467]; TBK1 (BioGRID) [PMID 29395067]; TBL1XR1 (IntAct) [PMID 35709258]; TEX9 (IntAct/BioGRID) [PMID 34079125, 35709258]; TFG (IntAct) [PMID 35709258]; TKT (BioGRID) [PMID 29162697]; TMPO (BioGRID) [PMID 29162697]; TNIP2 (BioGRID) [PMID 27609421]; TNNT1 (BioGRID) [PMID 33961781]; TPM3 (IntAct) [PMID 35709258]; TPTE2 (IntAct/BioGRID) [PMID 27880917]; TRIM21 (IntAct) [PMID 35709258]; TRIM27 (IntAct) [PMID 35709258]; TRIM36 (BioGRID) [PMID 34079125].
CDK5RAP2 interacts with TRIM37 (IntAct/BioGRID) [PMID 21988832]; TRIM52 (BioGRID) [PMID 33961781]; TSNAX (BioGRID) [PMID 21988832]; TUBG1 (IntAct/DIP/BioGRID) [PMID 21135143, 26192437, 26297806]; TUBGCP2 (IntAct/BioGRID) [PMID 21135143, 34079125, 35709258]; TUBGCP3 (BioGRID) [PMID 21135143]; TUBGCP5 (BioGRID) [PMID 21135143]; TUBGCP6 (BioGRID) [PMID 21135143]; TXN (IntAct) [PMID 35709258]; TXNL1 (BioGRID) [PMID 34079125]; USP43 (IntAct/BioGRID) [PMID 26496610]; VAC14 (IntAct) [PMID 35709258]; VIRMA (BioGRID) [PMID 29507755]; VPS33A (BioGRID) [PMID 29778605]; WDR62 (IntAct/DIP) [PMID 26297806]; WDR77 (IntAct) [PMID 35709258]; WHAMMP3 (BioGRID) [PMID 33961781]; YWHAZ (IntAct) [PMID 35709258]; ZAR1L (BioGRID) [PMID 33961781]; ZFP36L1 (IntAct) [PMID 36931259]; ZPR1 (IntAct/BioGRID/HPRD) [PMID 16169070].